Organism: Mus musculus
Source: miEAA, miRPathDB GO Biological process mature

microRNAs (2):
- mmu-miR-1943-5p
- mmu-miR-369-5p

microRNA set: regulation of interleukin-1 production
